nutrient uptake: decreased rate (uracil)
Saccharomyces cerevisiae S288C, Saccharomyces Genome Database phenotype annotations

Parent terms: is a nutrient uptake: decreased rate

Genes whose perturbation gives this phenotype (6):
- DLT1 (Dlt1p): null, classical genetics, high pressure (25MPa), rate of uracil transport, reduced to 52% by high pressure perturbation in wt cells, is further reduc PMID:31797992
- MAY24 (May24p): null, classical genetics, high pressure (25MPa), rate of uracil transport, reduced to 52% by high pressure perturbation in wt cells, is further reduc PMID:31797992
- CSF1 (Csf1p): null, classical genetics, high pressure (25MPa), rate of uracil transport, reduced to 52% by high pressure perturbation in wt cells, is further reduc PMID:31797992
- MTC6 (Mtc6p): null, classical genetics, high pressure (25MPa), rate of uracil transport, reduced to 52% by high pressure perturbation in wt cells, is further reduc PMID:31797992
- MTC4 (Mtc4p): null, classical genetics, high pressure (25MPa), rate of uracil transport, reduced to 52% by high pressure perturbation in wt cells, is further reduc PMID:31797992
- MTC2 (Mtc2p): null, classical genetics, high pressure (25MPa), rate of uracil transport, reduced to 52% by high pressure perturbation in wt cells, is further reduc PMID:31797992
